MGI Mammalian Phenotype Level 4 2024
Organism: Mus musculus
Source: Enrichr
Each entry lists genes associated with a phenotype.

Lgals2, Prkcd, Cd8b1, Mgat5b, Ikzf1, Prkdc, Ifit2, Lgals9 (Enhanced Humoral Immune Response MP:0020155)
Cacnb3, Nqo2, Ncor1, Mapt, Nos3, Rgs14 (Enhanced Long-Term Object Recognition Memory MP:0014368)
Pycard, Cyld, Fas, Nlrp6, Pten, Il2rg (Enlarged Peyer's Patches MP:0008136)
Efnb2, Egr2, Adam17, Cyp26b1, Idua, Hras, Hbegf, Egfr (Enlarged Aortic Valve MP:0010591)
Prkch, Polb, C9orf72, Cxcr2, Cdkn1a, Ikzf1, Il6st (Enlarged Cervical Lymph Nodes MP:0008542)
Fzd4, Adam17, Nos1, Abl1, Sulf2, Jam3 (Enlarged Esophagus MP:0004545)
Rb1, Sh3pxd2a, Tead1, Zfp423, Npas3, Fgfr2, L1cam, Mks1 (Enlarged Fourth Ventricle MP:0008534)
Agtpbp1, Mapt, Kcna1, Tmem67, Akt3, Pdzd8 (Enlarged Hippocampus MP:0008282)
Prkch, Cebpb, Gpr132, Irf2, Hr, Plcd1, Il6st, Nos2 (Enlarged Inguinal Lymph Nodes MP:0009623)
Nell1, Npr2, Dnmt3b, Cacna1s, Spry2, Twist1, Fgfr3 (Enlarged Interparietal Bone MP:0004386)
Setd5, Tmem204, Casz1, Syk, Kdr, Pth1r (Enlarged Lymphatic Vessel MP:0010200)
Tle5, Cdkn1b, Cdkn2c, Tcf7l2, Thrb, Prl, Drd2, Men1 (Enlarged Pituitary Gland MP:0000636)
Dync1li1, Lhcgr, Cdkn1b, Usp11, Atl3, Ulk3, Thbs2, Cyp19a1 (Enlarged Prostate Gland MP:0004958)
Oca2, Fshr, Meig1, Nf1, Bmi1, Ing2, Hipk4, Ido1 (Enlarged Sperm Head MP:0009233)
Hpn, Thrb, Pax8, Col11a2, Col9a1, Mcoln3, Slc26a4, Tectb (Enlarged Tectorial Membrane MP:0004591)
Sox2, Nog, Ripk4, Chuk, Ift172, Rab25, Pbx1 (Esophageal Atresia MP:0003276)
Nsun2, Acta1, Kcna1, Spns2, Ltbp3, Rad23b, Ror2, L1cam (Excessive Tearing MP:0001349)
Myt1l, Chd8, Itpr3, Atp1a2, Jakmip1, Shank3 (Excessive Vocalization MP:0013140)
Ext2, Mecom, Enpp1, Ids, Ift140, Mitf, Cibar1, Phex (Exostosis MP:0009877)
Ngfr, Foxc2, Flt4, Neu1, Cacna1s, Ptpn6 (Extremity Edema MP:0003201)
Phospho1, Slc13a4, Hhat, Ostm1, Sp7, Trip11 (Failure Of Bone Ossification MP:0008274)
Adamtsl2, Grm7, Kiss1r, Esr1, Cyp19a1, Ddo (Failure Of Ejaculation MP:0009856)
Npat, Xab2, Cdk8, Kif11, Cdh1, Rbm19, Dcaf13, Aatf (Failure Of Morula Compaction MP:0012111)
Crebbp, Angpt1, Tek, Adam10, Itgb8, Mapk7, Ptprj, Ephb4 (Failure Of Vascular Branching MP:0000264)
Faah, Vcp, Pten, Skap2, Shisa7, Washc4 (Fast Extinction Of Fear Memory MP:0012319)
Th, Casz1, Myo18b, Daam1, Myh10, Parva, Slc8a1 (Fetal Cardiomyocyte Disarray MP:0031613)
Ctsa, Hapln1, Ski, Hspg2, Vdr, Tmco1, Sfn (Flat Face MP:0012175)
Pgap2, Sf3b4, Apaf1, Lmnb1, Axin1, Kif14 (Flat Head MP:0012174)
Krt71, Efemp2, Ctsl, Ercc2, Alx4, Cc2d2a, Gata3 (Focal Dorsal Hair Loss MP:0010202)
Porcn, Tcf7l1, Ift140, Lrp6, Prdm1, Fmn1, Baiap2 (Forelimb Oligodactyly MP:0014280)
Twsg1, Pgap1, Hhex, Smo, Pcsk6, Disp1 (Fused First Pharyngeal Arch MP:0010335)
Hotair, Sall1, Grem1, Zic2, Fmn1, Lrp4 (Fused Metacarpal Bones MP:0004639)
Zeb1, Smoc1, Zbtb16, Zic2, Fmn1, Lrp4, Bmpr1b (Fused Metatarsal Bones MP:0004642)
Rdx, Synj2, Myo6, Casp3, Cdc14a, Usp53, Pls1 (Fused Outer Hair Cell Stereocilia MP:0004528)
Unk, Fras1, Foxf1, Itga8, Frem1, Chtop, Mks1 (Fused Right Lung Lobes MP:0010977)
Tns1, Col4a3, Lrrk2, Pdss2, REN, Ptgs2 (Granular Kidney MP:0011534)
Recql4, Irx1, Ctnnb1, Fst, Rspo2, Runx2 (Growth Retardation Of Incisors MP:0005359)
Recql4, Pax9, Ctnnb1, Lrp6, Dmp1, Msx1, Bmp7, Runx2 (Growth Retardation Of Molars MP:0000128)
Eda, Rhbdf2, Sox18, Hr, Sp6, Hoxc13, Ticrr, Foxn1 (Hairless MP:0003815)
Grk2, Hexim1, Nipbl, Has2, Pard3, Tbx5 (Heart Atrium Hypoplasia MP:0004055)
